ICD10:C4
Homo sapiens, DISEASES (Jensen lab), knowledge channel; confidence from 1 to 5

Genes annotated directly (6):
- KRT5 (keratin 5): confidence 4, AmyCo
- ACTB (actin beta): confidence 2, AmyCo
- LGALS7 (galectin 7): confidence 2, AmyCo
- KRT1 (keratin 1): confidence 4, AmyCo
- ACTG1 (actin gamma 1): confidence 2, AmyCo
- KRT14 (keratin 14): confidence 4, AmyCo

Genes annotated directly: confidence 5, MedlinePlus (7):
- KIF1B (kinesin family member 1B)
- ALK (ALK receptor tyrosine kinase)
- ERBB2 (erb-b2 receptor tyrosine kinase 2)
- PHOX2B (paired like homeobox 2B)
- LMO1 (LIM domain only 1)
- BARD1 (BRCA1 associated RING domain 1)
- MYCN (MYCN proto-oncogene, bHLH transcription factor)
